ventral nerve cord
Caenorhabditis elegans, WormEnrichr library Anatomy AutoRIF

Set type: genes linked to the term through PubMed papers that mention both

Genes (146):
lin-17 mec-3 igdb-2 unc-37 hbl-1 avr-14 mig-14 wrk-1 rig-6 daf-8 egl-17 wdr-20 nlp-22 egl-30 fmi-1 daf-1 cdk-5 unc-13 daf-14 zig-3 ddr-1 lin-23 sax-3 lin-14 unc-115
unc-34 mig-10 die-1 unc-4 cle-1 unc-42 dbl-1 plr-1 rol-3 goa-1 let-526 F46C5.9 daf-3 unc-25 dig-1 mec-4 acr-12 flp-32 vab-2 crt-1 egl-5 egl-15 sra-6 srb-6 glr-1
glr-2 lin-41 pop-1 dpy-18 unc-6 lig-4 daf-7 slt-1 lin-11 acy-2 prkl-1 aex-3 unc-33 egl-44 vang-1 gsa-1 F15E6.3 unc-31 klf-3 magi-1 cnd-1 col-99 vem-1 unc-3 unc-5
crh-1 ced-10 cnx-1 flp-1 klp-4 mab-21 pak-1 ptl-1 ceh-14 flp-7 cdk-8 irx-1 pha-4 rab-3 unc-11 vrk-1 apa-2 unc-53 oig-1 wdr-48 flp-12 unc-129 eat-4 mup-2 flp-18
usp-46 enu-3.6 bar-1 fax-1 unc-8 lim-6 sax-7 unc-30 mab-5 mua-6 ddr-2 madd-2 ida-1 cmk-1 mup-4 unc-2 mig-2 flp-14 slo-2 mab-9 dgk-1 unc-64 flp-13 skp-1 max-2
unc-55 egl-8 ast-1 let-19 enu-3.1 zig-4 vab-1 daf-12 dsh-1 lin-10 zig-8 lin-39 sup-26 map-2 vglu-2 unc-40 puf-9 zig-5 ckk-1 zag-1 unc-73
